GO term: endoderm development
Species: Canis lupus familiaris
Database: Gene Ontology annotations
Description: The process whose specific outcome is the progression of the endoderm over time, from its formation to the mature structure. The endoderm is the innermost germ layer that develops into the gastrointestinal tract, the lungs and associated tissues.
Identifier: GO:0007492
Parent terms: is a tissue development; is a animal gross anatomical part developmental process
Child terms with annotated genes: endoderm formation (32); mesendoderm development (3)
Aspect: biological process
Evidence codes: IEA electronic annotation

Genes annotated directly (2):
- MIXL1 (Mix paired-like homeobox): involved in, IEA
- SOX17 (SRY-box transcription factor 17): involved in, IEA

Further genes annotated to more specific terms (33):
ZFP36L1 ITGA7 PAF1 DUSP4 COL8A1 CTR9 SETD2 ITGB5 MMP15 SOX7 EOMES ITGAV COL12A1 COL6A1 LEO1 RTF1 MMP14 LAMA3 VTN ITGA5 MMP8 INHBA ITGA4 LAMB3 DUSP1
NODAL COL4A2 FN1 MMP2 MMP9 SMIM43 DUSP2 DUSP5
